# chromosome passenger complex localization to spindle midzone (GO:0035853)

Organism: Mus musculus
Source: miEAA, GO Annotations indirect mature

microRNAs (11):
- mmu-miR-683
- mmu-miR-3060-3p
- mmu-miR-466f-3p
- mmu-miR-370-3p
- mmu-miR-466m-3p
- mmu-miR-466o-3p
- mmu-miR-1933-3p
- mmu-miR-124-3p
- mmu-miR-31-5p
- mmu-miR-880-3p
- mmu-miR-9-5p
